Organism: Homo sapiens
Source: Harmonizome dataset PFOCR Pathway Figure Associations 2024
Set type: pathway
Association: protein-pathway associations extracted from figures in published literature
Measurement: association by literature curation

Genes (8):
- MTOR (mechanistic target of rapamycin kinase)
- PPARA (peroxisome proliferator activated receptor alpha)
- ELMO1 (engulfment and cell motility 1)
- SIRT3 (sirtuin 3)
- FAS (Fas cell surface death receptor)
- FOXO3 (forkhead box O3)
- SIRT1 (sirtuin 1)
- SOD2 (superoxide dismutase 2)

Set: PMC11206721__F1
Nutrition-related signaling pathway leading to diabetic nephropathy (Pathway Figure Optical Character Recognition, )
Study: PMC11206721
Link: https://pfocr.wikipathways.org/figures/PMC11206721__F1.html
